Gene set: PMC7471622-mmc5.xlsx-down Wih Age NB adult-Unnamed 9
Species: Homo sapiens
Database: Enrichr library Rummagene signatures
Study: PMC7471622
Set type: gene sets mined from supplementary tables of open-access papers
Resource: https://rummagene.com/

Labelled down (152):
VDR MKS1 NINJ1 PRKD2 WNT5A NFATC4 LARGE1 WWTR1 CSNK2B LEF1 LATS2 AKR1C2 SRC NFIB FLNA CNN3 CAV1 TAGLN NECTIN1 COL5A1 TNC PLAU HYAL1 KLF4 LAMA3
ARRDC3 HSBP1 NR5A2 LUM GHSR EPHA2 ITGB1 DNPH1 MEST CLDN3 HGF AKR1C3 B4GALT1 RUNX1 EGFR MET CA2 PKM JUNB ISL1 TGM2 ACTA1 ENAM EZH2 PLOD1
GPC3 RAP2B NRP2 LHFPL5 NPNT BSG LAMB3 MSC DLL4 MYL6 NDUFV2 DUOX2 LAMB1 PAX6 PPP1CA FZD7 CALR LGALS3 INSR PDGFB CNFN TAGLN2 SIDT2 ELF3 LRTOMT
ST14 PTK7 B9D1 AKR1C4 TJP2 PGF AGT RPL38 EXT1 PLA2G4A LAMC2 CAV2 SLC39A13 FREM2 PTPRS SEMA3D CDC42 FABP5 RHOB MBD3 ANO6 DDR1 DSG2 SULF1 KAT2A
F11R TIPARP TOMT KIF26B EPHA4 EZR ACTA2 ATP2A2 PDGFA NOTCH2 CTSZ BBS5 KLHL41 EYA2 RPS7 AHI1 FABP5P3 LDB2 GNAS SOX11 ITGA2 HEY1 HYAL3 LRP5 SEMA3A
PROM1 BMPR1B NAMPT MYH7 ARID5B PRICKLE1 CCDC40 ITGA5 VIL1 PTGS2 MGP JAG1 NACA RBP4 ADAM17 GAP43 CD44 NRP1 AKR1C1 ASB2 GRB2 GPLD1 TM4SF4 ENG SERPINH1
EDNRB AKAP13
